Compound: Pyrazine-2-carboxylic acid
Species: Homo sapiens
Database: DSigDB
Evidence: PubChem bioassay activity

Targets (2):
- EHMT2 (euchromatic histone lysine methyltransferase 2): Potency 8.9125 uM
- BAZ2B (bromodomain adjacent to zinc finger domain 2B): Potency 44.6684 uM
